Organism: Homo sapiens
Source: miEAA, miRPathDB GO Biological process mature

microRNAs (7):
hsa-miR-22-3p, hsa-miR-9-5p, hsa-miR-34a-5p, hsa-miR-138-5p, hsa-miR-199a-5p, hsa-miR-9-3p, hsa-miR-29c-3p

microRNA set: negative regulation of steroid biosynthetic process
